Organism: Dictyostelium discoideum
Source: Gene Ontology annotations
Aspect: biological process
Evidence codes: IBA biological aspect of ancestor

Genes annotated directly: involved in, IBA (4):
DDB_G0269502, DDB_G0272294, DDB_G0274915, nup98

GO term: telomere tethering at nuclear periphery
The process in which a telomere is maintained in a specific location at the nuclear periphery.
Identifier: GO:0034398
Parent terms: is a telomere localization
